Organism: Homo sapiens
Source: ChEA3 tissue library, urinary
Content: genes co-expressed with the factor in samples of this tissue

Co-expressed genes (300):
FBXO30, RBM27, ASB7, ARCN1, NCBP1, ZBTB34, WDR44, ALKBH8, SENP1, GPR180, CBLL1, SEC24A, EXOC5, NRAS, IPO7, GTF2A1, STYX, DESI2, KPNA1, ZNF180, ZNF92, CEP120, C5orf22, RLIG1, NXT2,
WAPL, MTMR2, COPB1, NEDD1, ERI1, PTPN11, IKZF5, EIF2S1, CTD-2561J22.2, TRUB1, COPS2, ERCC6L, ZBTB24, MAP3K7, ATG5, CRNKL1, ZBTB33, RP2, ABCE1, PRRC1, TAF2, COPB2, BLTP3B, BRAP, WDR36,
TNPO1, LYSMD3, MTPN, KPNA3, CSE1L, POLR2B, NUP50, PIK3R4, CARNMT1, G3BP1, G3BP2, C18orf54, ZW10, SLC71A1, RBM12, XPOT, MANEA, RINT1, MCMBP, RANBP6, CAPRIN1, NIPA2, AP3M1, HYCC1, AGFG1,
PDCL, THAP1, PPAT, VTA1, EXOC2, ZWILCH, GNA13, RC3H2, DDIAS, SLC36A4, ARMC1, PRELID3B, MACIR, RIMOC1, R3HCC1L, TMX1, TOPBP1, ARPP19, MAPRE1, FBXO45, KIF2A, FBXO38, LRRC40, TRIM37, KPNA4,
GTF3C3, MZT1, RBL1, RPAP3, ANKRD49, ZBTB26, NOL11, ETF1, RECQL, FIGNL1, POLR3F, PANX1, CUL2, MBLAC2, SIKE1, CBL, NUDCD1, PAQR3, MAK16, AMMECR1, GEMIN5, SOCS4, FKTN, PPP2R5C, PLEKHA8,
RNF138, DCK, MED1, UTP15, PPP1CC, PPP6C, ZNF449, ZNF597, NANP, RAD23B, ZNF510, CCNJ, PRKD3, IPO11, NUP54, DBF4, ZFP1, SLC71A2, BTRC, IARS1, DCTN4, CBFB, CUL1, CDC23, DCLRE1A,
NCAPG2, YME1L1, ZNF281, FBXO28, MAPK1, AP4E1, GOLT1B, LIN7C, ATAD1, BORA, MINAR1, RPRD1A, CSTF1, ZNF143, XRCC5, NOC3L, VN1R81P, TAF9B, GRPEL2, RACGAP1, TARS1, PGM3, DHX15, NDC1, FHIP2A,
PLK4, TTK, CHML, DPY19L1, OTUD6B, FAR1, WDHD1, ARL5B, DDX21, CCNA2, AGPS, RAD21, C10orf88, MED23, PSMD12, ARHGAP11A, CENPI, DEPDC1, PPP2R1B, CIP2A, IPMK, XRN2, FAM220A, ZNF398, PLS3,
PSMD10, DDX20, RBM18, RAP2A, HLTF, BUB3, OSBPL8, SMG8, CLP1, MTHFD2, TGDS, SP3, ZBTB39, CDK1, SP4, MASTL, CNOT8, TEX10, SGTB, KIF18A, MFAP3, PALB2, PIGW, C8orf88, HBS1L,
OLA1, OPA1, RIOK2, NUDT21, WDR75, RNF34, HMMR, ASF1A, NUP98, ZBTB14, FAF2, ZBTB2, WDCP, GTF2H1, TBK1, NUP205, CCDC117, PUS7, YIPF5, BUB1, CTD-2302E22.5, RP11-62J1.3, ECT2, MAD2L1, POC5,
CCNT1, UBE2G1, NKX3-1, PANK3, QSER1, MOSPD1, CRKL, HAUS6, C18ORF21, SRPK1, CKAP5, ZBED8L, TFAM, SAMTOR, EFL1, STK26, KPNA2, BUB1B, RP11-613M10.8, CSDE1, SET, FEM1B, THAP12, ZUP1, SLC16A1,
MELK, MSH2, IREB2, PHTF2, ZNF416, AGTPBP1, NUP153, NUP58, SLC25A46, PPP4R2, GFM2, HNRNPK, SMNDC1, ZFR, DIMT1, EPRS1, ZNF280C, YES1, KLHL28, G2E3, JARID2, TRAPPC8, MED21, CAPZA1, IPO8

Transcription factor: ZBTB6 (zinc finger and BTB domain containing 6)
